GO term: I-SMAD binding
Species: Caenorhabditis elegans
Database: Gene Ontology annotations
Description: Binding to an inhibitory SMAD signaling protein.
Identifier: GO:0070411
Parent terms: is a SMAD binding
Aspect: molecular function
Evidence codes: IBA biological aspect of ancestor

Genes annotated directly: enables, IBA (7):
sma-2, tag-68, daf-3, sma-4, sma-3, daf-14, daf-8
